Organism: Homo sapiens
Source: miEAA, GO Annotations indirect mature

microRNAs (440):
hsa-miR-7703, hsa-miR-548j-3p, hsa-miR-7156-3p, hsa-miR-6734-5p, hsa-miR-5197-3p, hsa-miR-106a-3p, hsa-miR-6890-3p, hsa-miR-19b-3p, hsa-miR-6891-5p, hsa-miR-484, hsa-miR-505-5p, hsa-miR-651-3p, hsa-miR-30a-5p, hsa-miR-486-5p, hsa-miR-615-3p, hsa-miR-3184-5p, hsa-miR-6892-3p, hsa-miR-5194, hsa-miR-4261, hsa-miR-128-3p, hsa-miR-5011-5p, hsa-miR-433-5p, hsa-miR-34c-5p, hsa-miR-2115-3p, hsa-miR-4659b-3p,
hsa-miR-4801, hsa-miR-4428, hsa-miR-6797-3p, hsa-miR-4446-5p, hsa-miR-129-2-3p, hsa-miR-7112-5p, hsa-miR-653-3p, hsa-miR-124-3p, hsa-miR-5186, hsa-miR-6829-5p, hsa-miR-645, hsa-miR-3150b-3p, hsa-miR-342-3p, hsa-let-7b-5p, hsa-miR-210-5p, hsa-miR-4524b-5p, hsa-miR-6823-5p, hsa-miR-5585-5p, hsa-miR-92b-3p, hsa-miR-6739-5p, hsa-miR-548az-3p, hsa-miR-24-2-5p, hsa-miR-548aq-3p, hsa-miR-181c-5p, hsa-miR-7110-3p,
hsa-miR-6504-3p, hsa-miR-4705, hsa-miR-1237-5p, hsa-miR-2276-5p, hsa-miR-4666b, hsa-miR-3691-3p, hsa-miR-6753-5p, hsa-miR-4736, hsa-miR-2054, hsa-miR-598-3p, hsa-miR-1180-3p, hsa-miR-6835-3p, hsa-miR-3678-3p, hsa-miR-3194-3p, hsa-miR-203b-3p, hsa-miR-129-1-3p, hsa-miR-122-5p, hsa-miR-192-5p, hsa-miR-6824-5p, hsa-miR-3169, hsa-miR-190a-3p, hsa-miR-140-5p, hsa-miR-4651, hsa-miR-3609, hsa-miR-92a-2-5p,
hsa-miR-548a-3p, hsa-miR-3671, hsa-miR-34a-5p, hsa-miR-203a-3p, hsa-miR-6895-3p, hsa-miR-1914-3p, hsa-miR-660-5p, hsa-miR-548ar-3p, hsa-miR-183-5p, hsa-miR-3191-3p, hsa-miR-6810-5p, hsa-miR-215-5p, hsa-miR-4716-3p, hsa-miR-4515, hsa-miR-3191-5p, hsa-miR-374b-3p, hsa-miR-361-5p, hsa-miR-10a-5p, hsa-miR-3924, hsa-miR-4272, hsa-miR-3915, hsa-miR-1911-5p, hsa-miR-4731-3p, hsa-miR-6778-3p, hsa-miR-4999-3p,
hsa-miR-6738-5p, hsa-miR-548c-3p, hsa-miR-103a-3p, hsa-miR-3611, hsa-miR-367-3p, hsa-miR-6132, hsa-miR-3652, hsa-miR-3158-5p, hsa-miR-548l, hsa-miR-4488, hsa-miR-4531, hsa-miR-4653-3p, hsa-let-7a-5p, hsa-miR-3124-3p, hsa-miR-6849-3p, hsa-miR-33b-5p, hsa-miR-3682-5p, hsa-miR-149-5p, hsa-miR-4484, hsa-miR-1297, hsa-miR-6733-5p, hsa-miR-204-3p, hsa-miR-301b-5p, hsa-miR-181b-5p, hsa-miR-3942-5p,
hsa-miR-29b-3p, hsa-miR-1-3p, hsa-miR-877-3p, hsa-miR-1251-3p, hsa-miR-6888-5p, hsa-miR-6782-5p, hsa-miR-30a-3p, hsa-miR-210-3p, hsa-miR-4434, hsa-miR-30d-5p, hsa-miR-30e-3p, hsa-miR-4703-5p, hsa-miR-301a-5p, hsa-miR-195-5p, hsa-miR-93-5p, hsa-miR-5187-3p, hsa-miR-4699-5p, hsa-miR-466, hsa-miR-625-5p, hsa-miR-101-3p, hsa-miR-744-3p, hsa-miR-4635, hsa-miR-1207-5p, hsa-miR-1252-5p, hsa-miR-20a-3p,
hsa-miR-4262, hsa-miR-4652-5p, hsa-miR-8067, hsa-miR-3692-3p, hsa-miR-4766-3p, hsa-miR-5047, hsa-miR-134-5p, hsa-miR-548ac, hsa-miR-5581-3p, hsa-miR-6783-3p, hsa-miR-6870-5p, hsa-miR-4469, hsa-miR-491-5p, hsa-miR-548f-3p, hsa-miR-2467-3p, hsa-miR-6873-3p, hsa-miR-4490, hsa-miR-5011-3p, hsa-miR-505-3p, hsa-miR-4696, hsa-miR-3908, hsa-miR-6868-3p, hsa-miR-1227-3p, hsa-miR-4687-5p, hsa-miR-32-5p,
hsa-miR-554, hsa-miR-1468-3p, hsa-miR-26b-5p, hsa-miR-5703, hsa-miR-15a-5p, hsa-miR-7844-5p, hsa-miR-25-3p, hsa-miR-3605-5p, hsa-miR-6512-3p, hsa-miR-3118, hsa-miR-651-5p, hsa-miR-3679-5p, hsa-miR-4278, hsa-miR-584-3p, hsa-miR-939-5p, hsa-miR-7158-3p, hsa-miR-4719, hsa-miR-3921, hsa-miR-6165, hsa-miR-548ah-5p, hsa-miR-4643, hsa-miR-4496, hsa-miR-4284, hsa-miR-5680, hsa-miR-624-3p,
hsa-miR-17-5p, hsa-miR-377-5p, hsa-miR-125b-5p, hsa-miR-586, hsa-miR-4446-3p, hsa-miR-216b-3p, hsa-miR-146a-3p, hsa-miR-4282, hsa-miR-627-3p, hsa-miR-4423-5p, hsa-miR-7159-5p, hsa-miR-4328, hsa-miR-744-5p, hsa-miR-545-3p, hsa-miR-455-5p, hsa-miR-548p, hsa-miR-548e-3p, hsa-miR-6805-5p, hsa-miR-8053, hsa-miR-6513-3p, hsa-miR-6779-3p, hsa-miR-130b-5p, hsa-miR-4772-3p, hsa-miR-122b-5p, hsa-miR-29b-1-5p,
hsa-miR-6499-3p, hsa-miR-320a-3p, hsa-miR-759, hsa-miR-642a-5p, hsa-miR-504-3p, hsa-miR-543, hsa-miR-3173-3p, hsa-miR-548m, hsa-miR-4691-5p, hsa-miR-6500-3p, hsa-miR-1343-5p, hsa-miR-4427, hsa-let-7c-3p, hsa-miR-488-5p, hsa-miR-3617-5p, hsa-miR-5698, hsa-miR-761, hsa-miR-4680-3p, hsa-miR-1270, hsa-miR-497-5p, hsa-miR-6721-5p, hsa-miR-29c-3p, hsa-miR-1272, hsa-miR-646, hsa-miR-548h-3p,
hsa-miR-4686, hsa-miR-299-3p, hsa-miR-6834-5p, hsa-miR-6081, hsa-miR-4495, hsa-miR-92b-5p, hsa-miR-7-1-3p, hsa-miR-30c-5p, hsa-miR-4646-5p, hsa-miR-202-5p, hsa-miR-6794-5p, hsa-miR-6820-3p, hsa-miR-7160-5p, hsa-miR-6086, hsa-miR-199b-5p, hsa-miR-607, hsa-miR-424-5p, hsa-miR-596, hsa-miR-1257, hsa-miR-3153, hsa-miR-3148, hsa-miR-548bb-3p, hsa-miR-6845-3p, hsa-miR-3619-5p, hsa-miR-410-3p,
hsa-miR-1301-3p, hsa-miR-548x-3p, hsa-miR-99a-5p, hsa-miR-4680-5p, hsa-miR-142-3p, hsa-miR-874-5p, hsa-miR-16-5p, hsa-miR-5586-3p, hsa-miR-8068, hsa-miR-5582-3p, hsa-miR-548n, hsa-miR-4451, hsa-miR-181a-5p, hsa-miR-641, hsa-miR-4797-5p, hsa-miR-143-5p, hsa-miR-3616-5p, hsa-miR-4722-5p, hsa-miR-4440, hsa-miR-16-1-3p, hsa-miR-4521, hsa-miR-15b-5p, hsa-miR-363-3p, hsa-miR-3115, hsa-miR-548at-5p,
hsa-miR-3164, hsa-miR-6720-5p, hsa-miR-542-3p, hsa-let-7f-5p, hsa-miR-374a-5p, hsa-miR-6817-3p, hsa-miR-7150, hsa-miR-6757-3p, hsa-miR-7152-5p, hsa-miR-24-3p, hsa-miR-335-5p, hsa-miR-548ah-3p, hsa-miR-4659a-3p, hsa-miR-6076, hsa-miR-4512, hsa-miR-4789-5p, hsa-miR-548z, hsa-miR-95-5p, hsa-miR-4465, hsa-miR-606, hsa-miR-4689, hsa-miR-6756-5p, hsa-miR-1267, hsa-miR-1246, hsa-miR-93-3p,
hsa-miR-6830-3p, hsa-miR-573, hsa-miR-1255b-2-3p, hsa-miR-6776-3p, hsa-miR-26a-5p, hsa-miR-7976, hsa-miR-582-3p, hsa-miR-6875-3p, hsa-miR-6877-3p, hsa-miR-4723-5p, hsa-miR-8062, hsa-miR-1224-5p, hsa-miR-524-5p, hsa-miR-4716-5p, hsa-miR-6819-3p, hsa-miR-19a-3p, hsa-miR-4516, hsa-miR-3145-3p, hsa-miR-199a-5p, hsa-miR-193b-3p, hsa-miR-655-5p, hsa-miR-137-3p, hsa-miR-548am-3p, hsa-miR-1343-3p, hsa-miR-30e-5p,
hsa-miR-7-2-3p, hsa-miR-766-3p, hsa-miR-214-3p, hsa-miR-4325, hsa-miR-7111-5p, hsa-miR-6858-5p, hsa-miR-423-5p, hsa-miR-6885-3p, hsa-miR-1248, hsa-miR-33a-3p, hsa-miR-337-3p, hsa-miR-3144-5p, hsa-miR-1185-5p, hsa-miR-421, hsa-miR-3135b, hsa-miR-30b-5p, hsa-miR-8060, hsa-miR-3074-5p, hsa-miR-4765, hsa-miR-6809-5p, hsa-miR-7850-5p, hsa-miR-1304-3p, hsa-miR-520d-5p, hsa-miR-28-5p, hsa-miR-6850-3p,
hsa-miR-5571-3p, hsa-miR-4304, hsa-miR-3529-3p, hsa-miR-503-5p, hsa-miR-1237-3p, hsa-miR-6508-5p, hsa-miR-3163, hsa-miR-182-5p, hsa-miR-4704-5p, hsa-miR-1277-5p, hsa-miR-620, hsa-miR-4668-5p, hsa-miR-4661-5p, hsa-miR-208b-3p, hsa-miR-608, hsa-miR-6501-5p, hsa-miR-144-3p, hsa-miR-24-1-5p, hsa-miR-4789-3p, hsa-miR-33a-5p, hsa-miR-30d-3p, hsa-miR-1226-5p, hsa-miR-629-3p, hsa-miR-21-5p, hsa-miR-3160-3p,
hsa-miR-6860, hsa-miR-6740-3p, hsa-miR-8087, hsa-miR-6838-5p, hsa-miR-548e-5p, hsa-miR-877-5p, hsa-miR-29a-3p, hsa-miR-4697-5p, hsa-miR-125a-5p, hsa-miR-548aj-3p, hsa-miR-296-3p, hsa-miR-583, hsa-miR-367-5p, hsa-miR-4784, hsa-miR-8066, hsa-miR-208a-3p, hsa-miR-4709-5p, hsa-miR-6792-3p, hsa-miR-4450, hsa-miR-548ae-3p, hsa-miR-6789-5p, hsa-miR-186-5p, hsa-miR-92a-3p, hsa-miR-6766-5p, hsa-miR-548d-3p,
hsa-miR-3121-3p, hsa-miR-4430, hsa-miR-4524a-5p, hsa-miR-4468, hsa-miR-5571-5p, hsa-miR-4763-3p, hsa-miR-181d-5p, hsa-miR-129-5p, hsa-miR-10b-5p, hsa-miR-1304-5p, hsa-miR-31-5p, hsa-miR-23b-3p, hsa-miR-6836-5p, hsa-miR-4795-5p, hsa-miR-4653-5p

microRNA set: ribosomal small subunit binding (GO:0043024)
